negative regulation of membrane repolarization during ventricular cardiac muscle cell action potential
Homo sapiens, Gene Ontology annotations

Any process that stops, prevents or reduces the frequency, rate or extent of membrane repolarization during ventricular cardiac muscle cell action potential.

Identifier: GO:1905025
Synonyms: down regulation of membrane repolarization during ventricular cardiac muscle cell action potential; down-regulation of membrane repolarization during ventricular cardiac muscle cell action potential; downregulation of membrane repolarization during ventricular cardiac muscle cell action potential
Parent terms: is a regulation of membrane repolarization during ventricular cardiac muscle cell action potential; is a negative regulation of membrane repolarization during cardiac muscle cell action potential
Regulates: negatively regulates membrane repolarization during ventricular cardiac muscle cell action potential
Aspect: biological process
Evidence codes: IMP mutant phenotype

Genes annotated directly (1):
- KCNE3 (potassium voltage-gated channel subfamily E regulatory subunit 3): involved in, IMP PMID:22987075
